Organism: Homo sapiens
Source: Enrichr library DisGeNET
Set type: genes associated with a disease
Resource: https://www.disgenet.org

Genes (14):
RBM45, IFNA2, IL4, NT5C1A, IFNL3, IFNG, CABIN1, MTHFR, KIR2DL2, KIR2DL3, HLA-DRB1, KRAS, KIR2DS2, APOE

Gene set: Recurrent hepatitis
